HOXA3 human tf ARCHS4 coexpression
Homo sapiens, Enrichr library ARCHS4 TFs Coexp

Set type: genes whose expression correlates most with the named gene across public RNA-seq samples
Resource: http://amp.pharm.mssm.edu/archs4

Genes (299):
AC004692.5, AC009336.19, AC017035.2, AC063976.7, AC092646.2, AC098826.5, ACSM3, ADAM28, ADAMTS1, ADGRG6, AGGF1P1, AL138706.1, AMIGO3, ANGPT1, ANKRD28, ANKRD29, ANXA1, ANXA4, APOL4, AREG, ARHGDIB, ARMC7, ARSJ, ARSL, ASPN,
ATF7IP2, ATP5PBP1, ATP6V0E1P1, ATP8B4, AVP, AXL, B4GALT1, BCL10, BCOR, BICC1, BMP3, BRD2, C3orf80, CA13, CAMK2D, CAMKMT, CARNMT1, CAST, CAT, CAV2, CCDC183, CCDC42, CD34, CDC14A, CDK6,
CEP85, CHD1, CHMP1B2P, CLCN1, CLIC2, COLGALT1, CPD, CPM, CSNK1A1, CTD-2026D20.3, CTD-2104P17.1, CTD-2547E10.6, CTSO, CXXC1P1, CYB561D2, CYSLTR2, CYTL1, DCBLD2, DEFB4B, DUSP10, DUXAP8, DYTN, EGFL7, EIF3EP1, ELOCP31,
EREG, ERMP1, EXOSC5, FAH, FAM114A1, FAM30B, FAM30C, FARS2, FBXO17, FGF16, FGF7, FKBP9, FLT3, FOXC1, FRG1EP, GAPT, GJA9, GNA15, GOLIM4, GPAT3, GPR146, GRAMD1C, GUCY1A1, HAUS5, HIBADH,
HLA-DMA, HNF1B, HNRNPA3P14, HOXA1, HOXA10, HOXA11, HOXA2, HOXA4, HOXA5, HOXA7, HOXA9, HOXB2, HOXB3, HOXB5, HOXB6, HOXB7, HOXB8, HOXB9, HOXC10, HOXC11, HOXC4, HOXC5, HOXC6, HOXC9, HOXD10,
HOXD11, HOXD13, HOXD3, HOXD4, HOXD8, HOXD9, HTR1F, IAH1, IL18, IMMP2L, IRF2BP2, IRS4, KDELR3, KIAA1217, KIAA1586, KLHL15, KRT8P26, KRTAP12-2, LA16C-13E4.3, LARP4B, LCLAT1, LRRC75A, MACROH2A1, MANBA, MAZ,
MECOM, MED12L, MEIS1, MET, MEX3D, MIX23, MKS1, MRPL16, MSRB3, MT-CYB, MT-ND4, MTND4P10, MYADM, MYL6BP1, NFKBIZ, NHSL1, NIT2, NKAIN2, NKX2-4, NME8, NOB1, NPR3, OPN1SW, OR2D3, OR52N2,
OR5P1P, P2RX1, PAN3, PAX2, PCBP2, PDGFC, PDZK1IP1, PGBD4P1, PGLYRP2, PHAX, POLR3E, PPFIBP2, PPIC, PRKG2, PRL, PROM1, PRR13P2, PRSS36, PSMG3, PTCHD3P2, PUS10, PYROXD1, RAD52, RAP2C, RBMS3,
RELL1, REP15, RFESD, RNF217, RNF220, RP1-102E24.9, RP11-203I2.2, RP11-2C24.5, RP11-329J18.4, RP11-381O7.3, RP11-382B18.5, RP11-383F6.1, RP11-420K14.2, RP11-420K14.3, RP11-420K14.6, RP11-452G18.1, RP11-507K12.1, RP11-511H9.3, RP11-525G12.1, RP11-574E24.3, RP11-708L7.9, RP11-739N20.3, RP11-83M16.4, RP11-84A14.6, RP11-85G20.1,
RP11-91P24.3, RP11-98D18.7, RP3-395C13.1, RP3-455H14.1, RP6-24A23.6, RPL18A, RPL18AP3, RPL22P18, RPL32P26, RPL36P2, RPL9P16, RPS20P15, RPS6, RREB1, RSL1D1, S100A10, SEMA4G, SERPINB6, SETD1A, SHH, SIMC1, SKAP2, SLC17A9, SLC22A5, SLC35F2,
SLC39A11, SLC39A4, SMIM24, SNRPD2P1, SNTB1, SPATA9, SPINK2, SRCAP, SRSF2, SRSF9, SSPN, ST8SIA6, STAG3L3, STING1, SYPL1, TASP1, TBL1XR1, TBL1Y, TEC, TES, TGFA, TGM5, TINAG, TLX1, TM4SF1,
TMEM139, TMEM220, TMEM35B, TMEM98, TNRC18P2, TRAV30, TRMT61B, TSC22D2, TTC32, TUFT1, UCHL5, URAD, USP30, VAMP7, WDR55, WWTR1, ZBED3, ZBTB45P1, ZC3H4, ZFP36L2, ZNF503, ZNF703, ZNF736P9Y, ZNF761
